Organism: Mus musculus
Source: MouseCyc, ConsensusPathDB

Genes (2):
Acat2, Acat1

Pathway: glutaryl-CoA degradation
